Chronic Kidney Insufficiency
Homo sapiens, DisGeNET, curated associations

UMLS: C0403447
Class: Disease or Syndrome

Associated genes (6):
- LCN2 (lipocalin 2): score 0.30; CTD; 1 papers
- MT2A (metallothionein 2A): score 0.30; CTD; 1 papers
- NGF (nerve growth factor): score 0.30; CTD; 1 papers
- AOC3 (amine oxidase copper containing 3): score 0.30; CTD; 1 papers
- IL19 (interleukin 19): score 0.30; CTD; 1 papers
- RETN (resistin): score 0.30; CTD; 1 papers
